negative regulation of cardiac muscle contraction
Sus scrofa, Gene Ontology annotations

Any process that stops, prevents, or reduces the frequency, rate or extent of cardiac muscle contraction.

Identifier: GO:0055118
Parent terms: is a negative regulation of heart contraction; is a negative regulation of striated muscle contraction; is a regulation of cardiac muscle contraction
Regulates: negatively regulates cardiac muscle contraction
Aspect: biological process
Evidence codes: IEA electronic annotation

Genes annotated directly (2):
- ADRB3 (adrenoceptor beta 3): involved in, IEA
- SRI (sorcin): involved in, IEA
